microRNA set: protein homodimerization activity
Species: Mus musculus
Database: miEAA, miRPathDB GO Molecular function mature

microRNAs (4):
- mmu-miR-133b-3p
- mmu-miR-27a-5p
- mmu-miR-151-5p
- mmu-miR-378b
